GO term: negative regulation of protein localization to nucleus
Species: Canis lupus familiaris
Database: Gene Ontology annotations
Description: Any process that stops, prevents or reduces the frequency, rate or extent of protein localization to nucleus.
Identifier: GO:1900181
Synonyms: down regulation of protein localisation to nucleus; down regulation of protein localization in cell nucleus; down regulation of protein localization in nucleus; down regulation of protein localization to nucleus; down-regulation of protein localisation to nucleus; down-regulation of protein localization in cell nucleus
Parent terms: is a regulation of protein localization to nucleus; is a negative regulation of protein localization
Regulates: negatively regulates protein localization to nucleus
Child terms with annotated genes: negative regulation of protein import into nucleus (3); negative regulation of protein localization to nucleolus (1)
Aspect: biological process
Evidence codes: IBA biological aspect of ancestor; IEA electronic annotation

Genes annotated directly (1):
- ILRUN (inflammation and lipid regulator with UBA-like and NBR1-like domains): involved in, IBA; IEA

Genes annotated directly: involved in, IEA (8):
- LATS1 (large tumor suppressor kinase 1)
- LATS2 (large tumor suppressor kinase 2)
- MARK3 (microtubule affinity regulating kinase 3)
- MFHAS1 (multifunctional ROCO family signaling regulator 1)
- MTOR (mechanistic target of rapamycin kinase)
- OTUD7B (OTU deubiquitinase 7B)
- SIN3A (SIN3 transcription regulator family member A)
- TMEM98 (transmembrane protein 98)

Further genes annotated to more specific terms (4):
POLR1A, NFKBIA, CD36, FERMT1
